GO term: positive regulation of natural killer cell degranulation
Species: Gallus gallus
Database: Gene Ontology annotations
Description: Any process that activates or increases the frequency, rate or extent of natural killer cell degranulation.
Identifier: GO:0043323
Synonyms: positive regulation of natural killer cell granule exocytosis; positive regulation of NK cell degranulation; positive regulation of NK cell granule exocytosis; up regulation of natural killer cell degranulation; up-regulation of natural killer cell degranulation; upregulation of natural killer cell degranulation
Parent terms: is a positive regulation of leukocyte degranulation; is a regulation of natural killer cell degranulation; is a positive regulation of natural killer cell mediated cytotoxicity
Regulates: positively regulates natural killer cell degranulation
Aspect: biological process
Evidence codes: IEA electronic annotation

Genes annotated directly (2):
- AP1G1 (adaptor related protein complex 1 gamma 1 subunit): involved in, IEA
- LAMP1 (lysosomal associated membrane protein 1): involved in, IEA
